Organism: Xenopus tropicalis
Source: Alliance of Genome Resources disease annotations
Evidence codes: IEA electronic annotation

Associated genes (1):
- atad3a (ATPase family, AAA domain containing 3A): implicated via orthology, IEA based on ATAD3A (Hsa), bor (Dme)

Disease: Harel-Yoon syndrome
A syndrome that is characterized by delayed psychomotor development, intellectual disability, truncal hypotonia, spasticity, and peripheral neuropathy and that has material basis in heterozygous mutation in the ATAD3A gene on chromosome 1p36.
Identifier: DOID:0081395
Synonyms: HAYOS; Ocular anomalies-axonal neuropathy-developmental delay syndrome
Parent terms: is a autosomal dominant disease; is a autosomal recessive disease; is a intellectual disability; is a syndrome; is a peripheral nervous system disease; is a Neurodevelopmental Disorders; is a Psychomotor Disorders
